GO term: negative regulation of anion channel activity
Species: Mus musculus
Database: Gene Ontology annotations
Description: Any process that stops, prevents, or reduces the frequency, rate, or extent of the anion channel activity.
Identifier: GO:0010360
Parent terms: is a negative regulation of ion transmembrane transporter activity; is a negative regulation of anion transmembrane transport
Aspect: biological process
Evidence codes: ISO sequence orthology

Genes annotated directly (2):
- Gopc (golgi associated PDZ and coiled-coil motif containing): involved in, ISO
- Grk6 (G protein-coupled receptor kinase 6): involved in, ISO
